Cell type: Peritoneal macrophage, Undefined
Species: Homo sapiens
Database: CellMarker 2.0
Cell Ontology: CL:0000581
Papers: Immune cells in cardiac homeostasis and disease: emerging insights from novel technologies. European heart journal 2021 (PMID 34897403)
Tissue: Undefined
Condition: normal

Marker genes (1):
- GATA6 (GATA binding protein 6): review (PMID 34897403)
